# MG63

Organism: Homo sapiens
Source: Harmonizome dataset CCLE Cell Line Gene CNV Profiles
Set type: cell line
Association: gene-cell line associations by copy number variation of gene across cell lines
Measurement: copy number variation by microarray

High copy number (1099):
FOXF1, IFNW1, IFNA21, PPID, GLRB, NEIL3, IFNB1, ANP32CP, VN1R10P, KLHL9, EFHC1, RREB1, FENDRR, LINC00917, PAQR8, MTHFSD, IL17F, IL17A, ZNF391, ZNF204P, VEGFC, HACD4, IFNA6, MIR206, TMEM74,
TRAM2, GRIA2, MARCHF1, IFNA22P, C4orf46, LY86, ENPP6, IFNA2, IFNA7, IFNA5, IFNA4, TMEM14A, TMEM144, FOXL1, LOC340017, GASK1B, GRXCR1, SNRPC, MIR133B, MCM3, TAF11, FOXC2, FLJ30679, LOC146513, POM121L2,
LOC730101, IFNA13, IFNA17, IFNA16, IFNA14, ETFDH, FOCAD, IFNA8, IFNA1, IFNE, MIR31, MIR31HG, TUBB3, MC1R, H3C10, LOC100131289, H2BC13, H2BC14, H2AC13, H2AC14, H4C11, H4C12, H2BC15, H2AC15, AFG3L1P,
CENPBD1P, TCF25, URAHP, GAS8-AS1, PRDM7, DBNDD1, WDR46, COL11A2, RXRB, DAXX, PFDN6, B3GALT4, RGL2, RPS18, ZBTB22, TAPBP, HLA-DOA, HLA-DPA1, HLA-DPB1, MIR219A1, HSD17B8, HCG25, VPS52, BRD2, HLA-DMA,
SLC39A7, RING1, HLA-DMB, HLA-DPB2, PAK5, LOC100294145, RPGRIP1L, IFNA10, FAM135B, SPATS1, NFKBIE, MIR4642, MIR4647, CDC5L, SLC35B2, TMEM151B, HSP90AB1, DRC5, MRPL14, AARS2, TMEM63B, CAPN11, H1-5, H2AC16, H4C13,
H3C11, DRC4, NAF1, IRX5, CRNDE, IRX6, MMP2, AARD, RAD21, RAD21-AS1, MIR3610, SNAPC3, PSIP1, CCDC171, TTC39B, CER1, LOC389705, FREM1, LINC01098, EMC2, LINC00583, MIR4473, MLLT3, IRX3, ST3GAL1,
ADCY8, RHAG, PGK2, CRISP3, CRISP2, C6orf141, RASL11B, LINC01618, ERVMER34-1, MIR4449, SNORA26, DANCR, DEFB114, DEFB112, DEFB113, DEFB110, NFIB, ANKS1A, BLTP3A, MIR3125, TCP11, ZNF184, RXFP1, PKHD1, FSTL5,
DEF8, PSMB8, TAP2, PSMB8-AS1, PSMB9, TAP1, LOC100506474, HLA-DOB, MIR586, SLC29A1, SUPT3H, H3C12, H2BC17, OR2B2, H2AC17, COL22A1, LPCAT2, CAPNS2, LINC01012, BNC2, ZDHHC21, MPDZ, TYRP1, LURAP1L, GPM6A,
GNAO1-AS1, MIR3935, LOC283856, COQ9, POLR2C, CCDC102A, DOK4, DRC7, KATNB1, ADGRG5, CCL17, CIAPIN1, ADGRG3, CCL22, CX3CL1, KIFC3, ADGRG1, USB1, ZNF319, MMP15, CFAP263, SETD6, GOT2, NDRG4, SPMIP8,
GINS3, CFAP20, SNORA50A, SNORA46, CNGB1, SLC38A7, PAX5, PRSS54, CPNE2, MT3, MT4, SLC12A3, CETP, HERPUD1, AMFR, NUDT21, OGFOD1, BBS2, MT2A, MT1L, MT1M, MT1E, MT1A, MT1DP, MT1JP,
MT1F, MT1B, MT1X, MT1H, MT1G, MT1IP, NLRC5, PSME3IP1, GNAO1, HHLA1, OC90, EFR3A, SCUBE3, GLYATL3, FTO, HERC1, ARL2BP, RSPRY1, CCN4, NDRG1, USP46, CES5A, PLLP, KCNV1, DEFB133,
CRISP1, TRIB2, SGCB, LRRC66, DCUN1D4, MIR4262, NTSR2, GREB1, MIR2053, KCNQ3, DPP10, OGDHL, C10orf53, PGBD3, ERCC6, DRGX, SLC18A3, C10orf71, CHAT, SLC6A2, SLC30A8, CES1P2, LINC01235, SPATA18, CSNK2A2,
CNOT1, MIR138-2, NUP93, MELK, CCIN, CLTA, GNE, RNF38, EBAG9, ATP8A1, SAMD12, KCNK9, TRAPPC9, LPIN1, LNX1-AS1, FIP1L1, APOOP5, PKHD1L1, CSMD3, KCNK5, SAYSD1, GLO1, LOC100131047, GLP1R, DNAH8,
ZFAT-AS1, TESK1, MIR4667, CD72, CIMIP2B, RUSC2, GLIPR2, CREB3, TLN1, TPM2, CA9, MSMP, GBA2, RGP1, SPAG8, FAM221B, HINT2, NPR2, TMEM8B, CCDC107, SIT1, RMRP, ARHGEF39, LINC00977, SCFD2,
HAS2-AS1, HAS2, VAV1, EXT1, RECK, HRCT1, SPAAR, OR13J1, OR2S2, MIR30D, MIR30B, ATP8B5P, MIR491, MIR4474, LNX1, LNX1-AS2, MED30, LOC286094, UNC13B, ZFAT, CLEC4G, CD209, CLEC4GP1, CLEC4M, PEX11G,
LOC100128573, SAXO5, EVI5L, FLJ22184, LYPLA2P2, SNTB1, FLJ25758, ADGRE4P, GSTM2, CTXN1, TIMM44, SNAPC2, TGFBR3L, NBPF6, LRRC8E, MAP2K7, FCER2, PCP2, PET100, XAB2, CAMSAP3, ZNF358, MCOLN1, GSX2, CHIC2,
RPL21P44, PNPLA6, TFG, ADGRG7, ADGRE1, CCL25, ELAVL1, KCTD8, HENMT1, EEIG2, UPF1, CERS1, GDF1, RETN, STXBP2, TRAPPC5, MCEMP1, VAV3-AS1, ARHGEF18, INSR, PDGFRA, XGY2, SRY, ZFY, RPS4Y1,
MBD3L2, MBD3L3, MBD3L4, MBD3L5, LINC00278, ZNF557, CERS4, FBN3, NBPF4, SLC25A24, FAM86B1, FNDC7, PRPF38B, HOMER3, DDX49, COPE, ADAMTS10, CES1P1, ZNF490, MARCHF2, HNRNPM, SUGP2, TMEM14B, TMEM14C, MAK,
CSF1, SLC6A17, KANK3, FBXO32, SYCP2L, GCM2, PYCR3, TIGD5, ZNF791, GSDMD, FAM90A2P, RPS28, TMEM205, CCDC159, PLPPR2, RAB3D, SWSAP1, ZC3H3, MIR4999, ANGPTL4, RAB11B-AS1, MAFA, RAB11B, RHPN1, RHPN1-AS1,
DNASE2, TSPAN16, ACTL9, MYO1F, TFAP2A, TFAP2A-AS1, ZNF414, PRAM1, MIR5689, LINC00518, NAPRT, MROH6, ZNF682, EEF1D, GCNT2, SPATA42, STXBP3, AKNAD1, SLC25A42, ARMC6, AHCYL1, STRIP1, ALX3, UBL4B, C6orf52,
GSTM3, EPS8L3, UTP23, GSTM4, GFUS, MIR181D, MIR181C, MIR24-2, MIR27A, BRME1, NANOS3, MIR23AHG, MIR23A, IER2, STX10, NACC1, LYL1, TRMT1, HSH2D, SNORD41, ZNF623, FBXW9, DHPS, MAN2B1, WDR83,
WDR83OS, TNPO2, GET3, TRIR, NDUFA7, C19orf53, MRI1, YJU2B, ZNF653, ACP5, ZNF627, ELOF1, PRKCSH, ODAD3, CNN1, ECSIT, ELAVL3, RGL3, EPOR, HPYR1, HIVEP1, EDN1, GADD45GIP1, RAD23A, KLF1,
SYCE2, GCDH, FARSA, GPSM2, TAF13, TMEM167B, CALR, WDR47, OR7E24, ZNF699, ZNF559, ZNF177, ZNF559-ZNF177, OR7D4, ZNF266, OR7D2, MBD3L1, ZNF317, MUC16, ZNF558, RTBDN, MAST1, DOCK6, ELOVL2-AS1, ELOVL2,
TKTL2, NPY5R, NPY1R, TMA16, OR10H5, OR10H1, UCA1, OR2Z1, NRBP2, PUF60, MIR937, SCARNA2, CFAP276, SCRIB, ZNF90, ARRDC3-AS1, ARRDC3, SLF1, DAND5, RAB8A, ZSWIM4, ZNF433, ZNF763, ZNF878, ZNF844,
ZNF700, ZNF439, ZNF69, TLR3, PAK1IP1, POLR3G, LYSMD3, MBLAC2, LPAR2, GMIP, ATP13A1, OR7G3, OR7G1, OR1M1, OR7G2, EIF3H, MIR4664, SACK1H, LOC392196, ZNF705D, IQANK1, ZNF625, ZNF136, SMIM13, ERVFRD-1,
TMEM170B, GSTM5, TRPS1, NTNG1, LINC00663, NDUFA13, YJEFN3, CILP2, TSSK6, ZNF696, PBX4, ZFP41, GLI4, HOOK2, BEST2, TMEM161A, TOP1MT, ZNF564, ELAPOR1, GPR61, AMIGO1, SYPL2, CYB561D1, ATXN7L2, GNAI3,
PSMA5, GNAT2, MIR197, ZNF121, ZNF561, ZNF561-AS1, ZNF562, NEDD9, CYP4F24P, JUNB, EPPK1, RNASEH2A, PRDX2, AMPD2, CETN3, ATG4D, MIR1238, ADTRP, POU5F2, ZNF788P, ZNF20, CCDC166, LINC02878, ZNF625-ZNF20, MAPK15,
MIR2277, MEF2B, BORCS8, NR2F1, BORCS8-MEF2B, NR2F1-AS1, ZNF441, ZNF491, ZNF440, MIR661, ZNF101, LINC00661, ZNF44, FAM81B, OR10H4, GPR150, RFESD, CYP4F11, MIR3660, TPM4, CYP4F2, SARS1, MYBPHL, SORT1, CELSR2,
PSRC1, MIR9-2, CCNH, MIR4280, TMEM161B-DT, RASA1, TMEM161B, ZNF709, VAV3, ZNF823, ZNF812P, ZNF833P, ZNF442, ZNF563, KHDRBS3, MAU2, ZNF799, SNORD138, COX7C, DNAAF11, LINC01554, SPATA9, GLRX, RHOBTB3, FBXL12,
ZNF846, UBL5, PIN1, ZNF560, CACNA1A, OR10H3, CLCC1, ELL2, ERAP2, CAST, ERAP1, ZNF486, CDKN2D, KRI1, SUGP1, HAPLN4, TM6SF2, AP1M2, LINC02693, ZNF707, FLJ38576, RIOK2, LIX1, USP17L7, PLEC,
USP17L2, LINC00536, FAM66D, LINC00905, ARSK, LNPEP, CYP4F3, MIR9-2HG, NFIX, ZNF93, ZNF253, ZNF506, PCSK1, TMEM71, SLA, ZNF443, PHF20L1, OR7A17, SCARNA18, MIR3977, TMEM167A, XRCC4, OR10H2, GATAD2A, KIAA0825,
ZNF426, RGMB-AS1, KLKB1, CYP4V2, NR2C2AP, RFXANK, NCAN, DEFB130A, LOC100133267, MIR583, TG, KEAP1, SKIC3, CYP4F8, HAPLN1, VCAN, MEF2C, MAL2, ACOT12, RPS23, RASAL3, MCTP1, SHFL, RDH8, COL5A3,
C3P1, NBPF22P, OLFM2, ENPP2, CASC16, RGMB, LOC643802, AKTIP, FER, ZNF14, LINC01023, S1PR5, CCN3, ATG10, TNFRSF11B, LOC100289230, CHD1, ADGRV1, FAM174A, BRD4, EPHX3, SNORD105, EIF3G, SNORD105B, P2RY11,
PPAN, PPAN-P2RY11, ANGPTL6, PGLYRP2, CYP4F22, MIR4322, DNMT1, S1PR2, MRPL4, ICAM1, ICAM5, ICAM4, AKAP8, AKAP8L, WIZ, MIR1470, ATP6AP1L, LINC00919, LINC02911, DSCC1, TOX3, TAF2, LOC100133050, ST8SIA4, SAMD12-AS1,
FAM149A, ZGLP1, FDX2, RAVER1, CDC37, MIR1181, OR7C2, LRATD2, SLCO4C1, SLCO6A1, LOC100289673, MAN2A1, EDIL3, GIN1, PPIP5K2, PJA2, MIR4540, SLC1A6, ARB2A, TEKTL1, MIR4475, NUDT12, CD320, SYBU, ICAM3,
NOTCH3, TYK2, COLEC10, FBXL17, SSBP2, PAM, MACIR, CASP14, CHD9, GPIHBP1, RAB9BP1, CEPT1, DRAM2, MTBP, HACL2, SYDE1, C5orf24, CAMLG, DDX46, GSTM1, OR1I1, TSSK1B, CATSPER3, PDE4A, MIR4461,
TXNDC15, PCBD2, YTHDC2, PITX1, SMAD5-AS1, LOC340074, SLC25A48, IL9, MACROH2A1, ACSL6, SEC24A, IL3, CSF2, P4HA2, LY6E, LY6S-AS1, MIR1289-2, CHI3L2, DENND2D, LRIF1, CD53, FSTL4, PCAT1, TSLP, MINAR2,
LOC389332, CIMAP3, PGBP, NEUROG1, CXCL14, VTRNA2-1, TGFBI, LINC02900, ADGRB1, MIR3936HG, EPB41L4A-AS2, MIR3936, DST, PDLIM4, SLC22A4, DCANP1, TIFAB, FNIP1, KCNN2, REEP5, STARD4, JRK, HSD17B4, LYPD2, SLURP1,
THEM6, RAPGEF6, ARC, GML, CYP11B1, PSCA, LOC100288181, LY6K, CYP11B2, LY6E-DT, TMED7, TICAM2, TMED7-TICAM2, FEM1C, MRPL13, HSPA4, SRP19, UBE2B, CDKL3, LECT2, MIR3661, SLC25A46, ADAMTS19, MIR4633, MIR4460,
ISOC1, IL4, CCNI2, IL13, SEPTIN8, KIF3A, DTWD2, SKP1, C5orf15, VDAC1, PPP2CA, SMAD5, DEPTOR, SLC22A5, IL5, NREP-AS1, FAM170A, EPB41L4A-AS1, SNORA13, HINT1, LYRM7, CDC42SE2, FAM86FP, LY6H, AFF4,
SOWAHA, UQCRQ, GDF9, SHROOM1, LEAP2, FAM90A1, ZCCHC10, RBM15, TNFAIP8, LOC440600, FBXL21P, DCP2, SEMA6A, KCNA3, CCDC112, PGGT1B, TRPC7, SLC27A6, RAD50, JADE2, TCF7, COL14A1, TMEM232, LINC00051, MIR4472-1,
STARD4-AS1, TSNARE1, IRF1, CARINH, MIR874, NREP, CHSY3, EFNA5, CYP4F12, SPOCK1, EPB41L4A, SLC16A4, LAMTOR5, SNCAIP-AS3, XTBD1, PRRC1, KCNC4, PRR16, PROK1, DMXL1, FOLH1, APC, CTXN3, PHAX, SPMIP10,
FTMT, SAR1B, MYOT, NPY6RP, HNRNPA0, SRFBP1, KLHL3, LOC100505841, ZNF474, PPIC, CAMK4, PRDM6, SNX24, SNCAIP, CYMP, KCNA2, KCNA10, WDR36, ARL14EPL, CDO1, ATG12, MIR1208, LINC00992, LMNB1, MARCHF3,
C5orf63, WNT8A, FAM53C, GFRA3, FAM13B, MEGF10, CDC25C, PKD2L2, TRIM49B, TRIM64C, GRAMD2B, LOX, ALDH7A1, REEP2, SNX2, CEP120, MIR610, KIF18A, LVRN, CSNK1G3, FBN2, CDC23, KIF20A, BRD8

Low copy number (226):
RPL13AP17, MIR548AA2, MIR548D2, POLN, RELL1, SLC5A1, GCNT1, MTRNR2L1, MAGI2, ARPC2, ZNF85, PCMT1, TRPM1, LNX2, VIPR1, BCAR3, HS3ST4, IGLL3P, FAM27B, NATD1, AQP7P1, CRYBB2P1, UNC5C, NAV2, ANKRD20A1,
LOC642236, ZNF737, FAR2P1, HLA-A, GALNT7, FAM27C, SCX, HSF1, BOP1, DGAT1, FBXL6, SCRT1, CATSPERQ, SLC52A2, MIR939, MIR1234, FLJ36000, ZNF34, ZNF251, CPSF1, PPP1R16A, GPT, LRRC24, RECQL4, SLC33A2,
C8orf82, LRRC14, ADCK5, FOXH1, KIFC2, RPL8, ZNF517, SLC39A4, MIR876, VPS28, LINC00674, LINC01193, LINC03040, MIR873, C8orf33, MRPS10, GUCA1B, ZNF16, VEGFA, RSPH9, MAD2L1BP, GTPBP2, MRPS18A, ARHGAP39, TONSL,
GUCA1A, PRICKLE4, FRS3, TOMM6, PGC, TMED10P1, ZNF252P-AS1, ZNF252P, MIR4641, TFEB, RBFOX1, POLH, TJAP1, LRRC73, YIPF3, POLR1C, XPO5, DLK2, ATP6V0CP3, TBCC, BICRAL, PEX39, RPL7L1, TTBK1, DNPH1,
SLC22A7, ZNF318, CRIP3, BYSL, MED20, ZNF7, ZNF250, BET1, GNG11, NCR2, TREM1, TREML5P, TREML3P, TREML4, TREML1, TREM2, OARD1, APOBEC2, TSPO2, FOXP4, TAF8, ZNF826P, CASD1, PEG10, SGCE,
COL1A2, LINC01512, PRPH2, UBR2, SRF, PTK7, ZFTRAF1, CUL9, TFPI2, MIR653, MIR489, HEPACAM2, MIR4652, USP49, COMMD5, GNGT1, CYP51A1, NFYA, UNC5CL, CUL7, KLC4, RRP36, KLHDC3, PTCRA, PPP2R5D,
PEX6, CNPY3, MRPL2, MEA1, GNMT, TRERF1, MTERF1, NEDD4L, TDRG1, TREML2, SAMD9L, VPS50, SAMD9, C6orf132, ABCC10, GATAD1, RBM48, PEX1, MGC16142, LRRD1, KRIT1, FAM133B, PDK4, PON2, ASB4,
ASNS, MGC72080, LINC00951, MOXD1, MOCS1, MIR3654, CALCR, AKAP9, ZNF655, ZNF394, ZKSCAN5, ZBED8L, ANKIB1, SEM1, MIR591, PON3, PON1, DLX5, DLX6, DLX6-AS1, SDHAF3, TAC1, ZSCAN25, TMEM225B, FZD1,
OR11H1, MYH16, CCND3, NPTX2, CDK6, ADCY10P1, KPNA7, TMEM130, MIR3609, ATP5MF, ARPC1B, PDAP1, PTCD1, BUD31, ZNF789, LOC100506136, PPP1R9A, SMURF1, KCNK16, KCNK17, CYP3A5, CYP3A7, CYP3A7-CYP3A51P, OCM2, ENPP4,
ENPP5
